# [3H]CNQX

Organism: Homo sapiens
Source: DGIdb

Targets (4):
- GRIA1 (glutamate ionotropic receptor AMPA type subunit 1): inhibitor; GuideToPharmacology
- GRIA2 (glutamate ionotropic receptor AMPA type subunit 2): inhibitor; GuideToPharmacology
- GRIA3 (glutamate ionotropic receptor AMPA type subunit 3): GuideToPharmacology
- GRIA4 (glutamate ionotropic receptor AMPA type subunit 4): GuideToPharmacology
